GO term: progesterone 21-hydroxylase activity
Species: Homo sapiens
Database: Gene Ontology annotations
Description: Catalysis of the reaction: O2 + progesterone + reduced [NADPH--hemoprotein reductase] = 21-hydroxyprogesterone + H+ + H2O + oxidized [NADPH--hemoprotein reductase].
Identifier: GO:0106309
Parent terms: is a steroid 21-monooxygenase activity
Aspect: molecular function
Evidence codes: EXP inferred from experiment; IDA direct assay; IEA electronic annotation; TAS traceable author statement

Genes annotated directly (1):
- CYP21A2 (cytochrome P450 family 21 subfamily A member 2): enables, EXP PMID:16984992; EXP PMID:22014889; IDA PMID:25855791; EXP PMID:27721825; 2 more
